Organism: Caenorhabditis elegans
Source: Gene Ontology annotations
Aspect: biological process
Evidence codes: IBA biological aspect of ancestor

Genes annotated directly (1):
- F38B6.4 (Phosphoribosylglycinamide formyltransferase): involved in, IBA

Further genes annotated to more specific terms (1):
aprt-1

GO term: adenine biosynthetic process
The chemical reactions and pathways resulting in the formation of adenine, 6-aminopurine, one of the five main bases found in nucleic acids and a component of numerous important derivatives of its corresponding ribonucleoside, adenosine.
Identifier: GO:0046084
Synonyms: adenine anabolism; adenine biosynthesis; adenine formation; adenine synthesis
Parent terms: is a purine nucleobase biosynthetic process; is a adenine metabolic process
Child terms with annotated genes: adenine salvage (1)
